mitochondrial intermembrane space
Bos taurus, Gene Ontology annotations

The region between the inner and outer lipid bilayers of the mitochondrial envelope.

Identifier: GO:0005758
Synonyms: mitochondrial envelope lumen
Parent terms: is a organelle envelope lumen; part of mitochondrial envelope
Child terms with annotated genes: mitochondrial intermembrane space chaperone complex (5)
Aspect: cellular component
Evidence codes: IBA biological aspect of ancestor; IEA electronic annotation; ISS sequence or structural similarity

Genes annotated directly (17):
- AKT1 (AKT serine/threonine kinase 1): is active in, IEA; ISS | located in, ISS; IEA
- ALPL (alkaline phosphatase, biomineralization associated): is active in, ISS | located in, ISS; IEA
- CCS (copper chaperone for superoxide dismutase): is active in, IEA
- CHCHD4 (coiled-coil-helix-coiled-coil-helix domain containing 4): is active in, IBA | located in, ISS; IEA
- CMC4 (C-X9-C motif containing 4): is active in, IBA
- COX19 (cytochrome c oxidase assembly factor COX19): is active in, IBA | located in, ISS; IEA
- CPOX (coproporphyrinogen oxidase): is active in, IEA
- FBXL4 (F-box and leucine rich repeat protein 4): located in, IEA; ISS
- GATM (glycine amidinotransferase): is active in, IBA | located in, ISS; IEA
- NDUFA8 (NADH:ubiquinone oxidoreductase subunit A8): located in, IEA; ISS
- OMA1 (OMA1 zinc metallopeptidase): is active in, IEA
- PANK2 (pantothenate kinase 2): is active in, IEA | located in, IEA
- PPOX (protoporphyrinogen oxidase): is active in, IEA | located in, IEA
- PRELID1 (PRELI domain containing 1): located in, IEA; ISS | is active in, IBA
- PRELID3B (PRELI domain containing 3B): is active in, IEA; IBA | located in, IEA
- SIRT5 (sirtuin 5): located in, ISS
- THEM4 (thioesterase superfamily member 4): located in, IEA; ISS

Genes annotated directly: is active in, IBA | located in, IEA (6):
- ARL2BP (ADP ribosylation factor like GTPase 2 binding protein)
- COA4 (cytochrome c oxidase assembly factor 4 homolog)
- CYCS (cytochrome c, somatic)
- CYCT (cytochrome c, testis)
- LOC112446636 (ADP-ribosylation factor-like protein 2-binding protein)
- PRELID2 (PRELI domain containing 2)

Genes annotated directly: located in, IEA (32):
- FKBP10 (FKBP prolyl isomerase 10)
- NDUFS5 (NADH:ubiquinone oxidoreductase subunit S5)
- NME4 (NME/NM23 nucleoside diphosphate kinase 4)
- AK2 (adenylate kinase 2)
- HTRA2 (HtrA serine peptidase 2)
- CIAPIN1 (cytokine induced apoptosis inhibitor 1)
- MICU3 (mitochondrial calcium uptake family member 3)
- TIMM10B (translocase of inner mitochondrial membrane 10B)
- NBR1 (NBR1 autophagy cargo receptor)
- TIMM8A (translocase of inner mitochondrial membrane 8A)
- PNPT1 (polyribonucleotide nucleotidyltransferase 1)
- COX17 (cytochrome c oxidase copper chaperone COX17)
- TIMM10 (translocase of inner mitochondrial membrane 10)
- TIMCC (TIM double twin CX3C motif chaperone)
- CEP89 (centrosomal protein 89)
- COA7 (cytochrome c oxidase assembly factor 7)
- TIMM29 (translocase of inner mitochondrial membrane 29)
- GFER (growth factor, augmenter of liver regeneration)
- CHCHD7 (coiled-coil-helix-coiled-coil-helix domain containing 7)
- IMMT (inner membrane mitochondrial protein)
- NDUFB7 (NADH:ubiquinone oxidoreductase subunit B7)
- LOC100847304 (cytochrome c-like)
- HAX1 (HCLS1 associated protein X-1)
- OPA1 (OPA1 mitochondrial dynamin like GTPase)
- PRELID3A (PRELI domain containing 3A)
- ARL2 (ADP ribosylation factor like GTPase 2)
- PHKG1 (phosphorylase kinase catalytic subunit gamma 1)
- PARK7 (Parkinsonism associated deglycase)
- STARD7 (StAR related lipid transfer domain containing 7)
- TIMM9 (translocase of inner mitochondrial membrane 9)
- AIFM1 (apoptosis inducing factor mitochondria associated 1)
- MIX23 (mitochondrial matrix import factor 23)

Genes annotated directly: located in, ISS; IEA (11):
BLOC1S1 CLPB COA5 COA6 MICU1 MYOC NDUFS1 NLN REXO2 STOML2 UQCC2

Further genes annotated to more specific terms (1):
TIMM13
